# MP:0009788 increased susceptibility to bacterial infection induced morbidity/mortality

Organism: Mus musculus
Source: Enrichr library MGI Mammalian Phenotype 2017
Set type: genes associated with a phenotype

Genes (64):
Adh5, Aicda, Ank1, Apcs, Ash1l, Btk, C3, C4a, Camp, Cav1, Cd1d1, Cd274, Cd47, Cftr, Clec12a, Clec4d, Cx3cr1, Cr2, Fcna, Fpr1, Gpr15, Hamp, Hrh1, Ifit2, Ifnar1,
Ifng, Ifngr1, Il12b, Il17re, Il1b, Il1r1, Il23a, Il6, Jak3, Lif, Lta, Ltb, Mapkapk2, Mir146, Muc5b, Ncoa3, Nfkb1, Nfkbia, Nos3, Pglyrp1, Pias1, Pilra, Pklr, Rhbdf2, Rorc,
Cd36, SERPINB1, Slc29a3, Slfn2, Stat1, Stat4, Stk38, Tbk1, Tlr2, Tnf, Tnfrsf1a, Trpm2, Trpv2, Usp18
